MP_ABNORMAL_SPLENIC_CELL_RATIO
Mus musculus, MSigDB 2026.2.Mm, Mammalian Phenotype Ontology

deviation from the standard ratios of splenocyte subpopulations compared to control samples

Exact source: MP:0008826

Members (46):
Ighm Tspan33 Ctla4 Slc4a1 Lat Pfdn1 Sell Hprt1 Runx2 Cbl Spta1 Ncaph2 Hmox1 Bank1 Ppp1r15a Tom1l2 Jarid2 Vav1 Unc93b1 Tpp2 Rel Bbc3 Fli1 Fas Csf1
Bcl2l11 Fam76b Rhoh Zap70 Ptprj Lax1 Cd47 Rorc Ikzf1 Tnfsf11 Cox14 Ormdl3 Aicda Npy1r Jak3 Gnrh1 Foxn1 Cbfb Nkx2-3 Il2rg Dido1
